microRNA set: Pid1
Species: Mus musculus
Database: miEAA, miRTarBase mature

microRNAs (1):
mmu-miR-15a-5p
